Organism: Rattus norvegicus
Source: Rat Genome Database, Mammalian Phenotype annotations

Genes whose perturbation gives this phenotype (1):
- Sbf1 (SET binding factor 1): PMID:27335132

Phenotype: azoospermia
a condition where there is no measurable level of spermatozoa in the semen
Identifier: MP:0005159
Synonyms: absence of sperm; absent sperm; aspermia
Parent terms: is a absent gametes; is a abnormal spermatogenesis; is a abnormal sperm number; is a decreased male germ cell number
